Parkinson's disease 1
Mus musculus, Alliance of Genome Resources disease annotations

A late onset Parkinson's disease that has material basis in mutation in the SNCA gene, which encodes alpha-synuclein, on chromosome 4q22.1.

Identifier: DOID:0060367
Synonyms: atypical Parkinson's disease; atypical Parkinson disease; autosomal dominant Parkinson's disease; autosomal dominant Parkinson's disease 1; autosomal dominant Parkinson's disease 1, Lewy body; autosomal dominant Parkinson disease
Parent terms: is a autosomal dominant disease; is a late onset Parkinson's disease
Evidence codes: IEA electronic annotation; TAS traceable author statement

Associated genes (2):
- Snca (synuclein, alpha): implicated, TAS (Snca<tm1.1Koks>) PMID:18622040; TAS (Snca<tm1Rosl>) PMID:10707987 | implicated via orthology, IEA based on SNCA (Hsa)
- Faah (fatty acid amide hydrolase): implicated via orthology, IEA based on CG7900 (Dme)
